GO term: positive regulation of cellular component organization
Species: Macaca mulatta
Database: Gene Ontology annotations
Description: Any process that activates or increases the frequency, rate or extent of a process involved in the formation, arrangement of constituent parts, or disassembly of cell structures, including the plasma membrane and any external encapsulating structures such as the cell wall and cell envelope.
Identifier: GO:0051130
Synonyms: positive regulation of cell organisation; up regulation of cell organization; up-regulation of cell organization; upregulation of cell organization
Parent terms: is a positive regulation of cellular process; is a regulation of cellular component organization
Regulates: positively regulates cellular component organization
Child terms with annotated genes: positive regulation of organelle organization (348); positive regulation of very-low-density lipoprotein particle remodeling (1); positive regulation of protein-containing complex assembly (145); positive regulation of cell projection organization (188); positive regulation of protein-containing complex disassembly (26); positive regulation of integrin biosynthetic process (3); positive regulation of endocytosis (111); positive regulation of synapse structural plasticity (2); positive regulation of syncytium formation by plasma membrane fusion (12); positive regulation of phospholipid translocation (4); positive regulation of erythrocyte enucleation (1); positive regulation of synapse maturation (6); positive regulation of inclusion body assembly (1); positive regulation of cell-substrate junction organization (21); positive regulation of hyaluranon cable assembly (3); positive regulation of presynaptic membrane organization (1); positive regulation of synaptic vesicle membrane organization (14); positive regulation of cell junction assembly (56); positive regulation of supramolecular fiber organization (120); positive regulation of extracellular matrix organization (21); positive regulation of iron-sulfur cluster assembly (1); positive regulation of adherens junction organization (2); positive regulation of membrane tubulation (3); positive regulation of neuromuscular junction development (1); positive regulation of tight junction disassembly (2); positive regulation of membrane invagination (9); positive regulation of mitotic nuclear envelope disassembly (1); positive regulation of synapse pruning (1); positive regulation of blood microparticle formation (2)
Aspect: biological process
Further genes annotated only to more specific terms: 729
Evidence codes: IEA electronic annotation

Genes annotated directly: involved in, IEA (17):
ARAP1, ADD1, ARPC2, GRN, GSN, P2RX7, HIP1R, CDC42, ITGB1, PTPRJ, HDAC6, PAFAH1B1, VIL1, HIP1, ATR, INSR, FMR1
